microRNA set: calcium-dependent cysteine-type endopeptidase activity (GO:0004198)
Species: Mus musculus
Database: miEAA, GO Annotations indirect mature

microRNAs (7):
- mmu-miR-149-5p
- mmu-miR-124-3p
- mmu-miR-136-5p
- mmu-let-7b-5p
- mmu-miR-17-5p
- mmu-miR-26a-5p
- mmu-miR-297a-5p
